KRT75 (Homo sapiens): relations recorded in MSigDB transcription factor motif sets

KRT75 has its expression controlled by MYOG; SP1; TCF3.